Transcription factor: ZNF852 (zinc finger protein 852)
Species: Homo sapiens
Database: ChEA3 tissue library, osteoblast
Content: genes co-expressed with the factor in samples of this tissue

Co-expressed genes (300):
MED23, SF3B1, ZKSCAN8, PIP4K2B, OSBPL7, HMG20A, NFRKB, ZNF112, GTF2I, BTN2A3P, ZNF354C, FOXJ3, SPTAN1, MTMR3, HP1BP3, THOC2, DENND11, PAXBP1, ATG16L1, MED12, TRAPPC11, MARCHF6, ZNF182, ADD1, ZNF510,
SETD2, ZBTB40, NSD3, CPD, SON, SETDB1, SUN1, REV1, PIAS1, ZBTB5, MYSM1, ZNF75D, UBXN7, DDX17, NF1, RAF1, ZNF615, CCNT1, SLC9A6, ZNF17, NAA16, CRAMP1, RIMKLB, AASDH, PGAP1,
TSSK4, ZNF304, ZDHHC17, NIPBL, WDR11, PARP4, TIA1, PHF8, IST1, ZNF318, FSTL1, OR2C3, RALGAPB, UBR4, ZBTB33, ZNF134, ZNF45, YTHDC2, PRP4K, ANKFY1, ETAA1, FBXW11, POLG2, FAN1, RFX7,
ZNF248, MON2, ASB7, SCAF8, CCDC146, NSD1, XPNPEP1, HEATR6, DOP1A, TTBK2, PCNX1, TMEM245, TMEM248, NKTR, CHD8, CROT, OTUD4, BTAF1, SCAF11, INPP4A, ZNF81, PUM1, FBXW2, CTNNA1, NR2C1,
SUDS3, SPTBN1, CPNE3, ZNF12, NPEPPS, PRPF39, NAPEPLD, AMER1, ZBTB26, RP11-295P9.13, RNF38, ZBED5, RBM5, GPRASP1, MIA3, SP1, BMS1P4, SAXO6, HECTD4, VEZF1, ZNF594, ZNF879, ATXN7L3B, TEAD1, GAB1,
RBL2, UBXN4, STRIP1, QKI, ZNF300, MBTPS1, SLC38A2, N4BP1, RBM33, BPTF, DCAF8, FBXO3, ADAMTS10, TMEM87A, WRN, CAND1, ZSCAN29, WDR35, OFD1, CCNT2, RBM12B, CNTNAP1, ZNF671, RANBP6, ZFAND4,
AHNAK, TNKS2, RGL4, PKN2, LRRC1, RP1-290F12.3, KMT2A, CMTR2, KIAA0319L, LPGAT1, NR2C2, RNF19A, GPRASP2, MIER3, STAG3, AC092835.2, EXOC8, ANKRD17, MAPK14, RNF139, ZNF441, RBFOX2, POMT1, ZNF418, ADD3,
DAG1, ARHGEF12, ZSCAN23, NCOA1, DPY19L4, IPO8, ZSCAN32, TRO, MFAP3, FBN1, IL17RB, LCA5, SMARCA5, OVGP1, DYNC1H1, FNBP4, TTC21B, SNRK, PLD2, AP1G1, CTD-2010I16.1, PRMT9, WDR48, SOS1, WBP1L,
BBX, RP11-777F6.3, SYNRG, KIAA0232, ZNF436, FNDC3A, ZFP28, ZNF224, PIK3R4, LANCL1, DNAJC27, ATXN7, ATXN1L, FKTN, TP53INP1, ATP11B, ELOCP19, XPO4, UBE4A, ZKSCAN4, ZNF655, PSEN1, LRSAM1, SRGAP2, MOSMO,
ANXA9, TMEM184C, PAN2, CAPN7, SETD5, C15orf62, OGA, COG3, RBM12, MRPS31P5, TRIP12, ZNF512B, SEPTIN2, NCKAP1, KDM3B, PLEKHA8, BTRC, ZNF658, TJP1, TMEM123, LUZP1, RAD23B, PP2D1, LATS1, TSTD2,
PDZK1, ZMAT3, SRSF11, WDR27, ADNP, DCAF17, WDR82, ZBTB11, BMPR2, EFCAB14, CREBZF, ZFP3, NBEAL2, DAAM1, CTD-2623N2.3, C2CD5, DPP8, ZNF662, PIKFYVE, ATF7IP, ANKRD50, CAPRIN1, GPATCH8, RALGAPA1, RBSN,
TLCD4-RWDD3, B3GAT2, VPS13A, UBR2, AREL1, FAT4, PTGIS, PRKAR1A, ASXL1, LONP2, VDAC1P8, PEX1, TAF1, SLC35F4, TP53BP1, TM9SF3, RBP5, NUP133, UBN2, SMARCAD1, ZBTB34, IFT70B, RP11-488L18.4, NEO1, USP30
